# abdominal segment 9 anterior compartment

Organism: Drosophila melanogaster
Source: Alliance of Genome Resources curated wild-type expression

Any embryonic segment anterior compartment (FBbt:00111533) that is part of some abdominal segment 9 (FBbt:00000030).

Genes expressed here (1):
- T48 (Transcript 48): (embryonic stage 14, RNA in situ) PMID:1979146

Identifier: FBbt:00007624
Parent terms: is a embryonic segment anterior compartment; part of abdominal segment 9; part of parasegment 14
